nephrotic syndrome type 19
Xenopus tropicalis, Alliance of Genome Resources disease annotations

A familial nephrotic syndrome that has material basis in compound heterozygous mutation in the NUP160 gene on chromosome 11p11.

Identifier: DOID:0080394
Synonyms: NPHS19; NUP160-related condition
Parent terms: is a autosomal recessive disease; is a familial nephrotic syndrome
Evidence codes: IEA electronic annotation

Associated genes (2):
- LOC101735026 (nuclear pore complex protein Nup160-like): implicated via orthology, IEA based on Nup160 (Dme)
- LOC116411671 (nuclear pore complex protein Nup160-like): implicated via orthology, IEA based on Nup160 (Dme)
